# JM1 HAEMATOPOIETIC AND LYMPHOID TISSUE

Organism: Homo sapiens
Source: Enrichr library Cancer Cell Line Encyclopedia
Set type: genes highly expressed in a cancer cell line relative to other lines
Resource: https://portals.broadinstitute.org/ccle/home

Genes (216):
IGHE, YAF2, CECR3, TCL1A, OR11A1, GPM6A, PHYHD1, GPR75, LINC00163, TRA2B, IGLL1, OMD, IRAK4, H3C11, SIT1, TTC7A, GRIN3B, FGF17, DDX23, E2F2, FCRLA, ABHD15, LOC100506983, HELB, KMT2D,
BLK, CIITA, LOC100505870, HSF5, ZNF672, TCL1B, DTX1, LAMP5, USP49, CCT8L2, RIPOR2, NACA2, SMCR5, DBIL5P2, IGLV3-19, KMO, OPALIN, CCDC112, LOC100128590, C12orf42, CYP2C8, ARPP21, CLECL1, LOC100128751, RUBCNL,
TAKR, IGLL3P, CCKAR, ZNF507, OPN5, SMC1A, SPIB, IGLV5-45, ZBTB39, TNFRSF13B, LEMD3, BMP3, IKZF2, LOC728743, KCNJ12, BEST3, EPM2A, SCAF4, MDM4, TLR7, GPR183, ITGB1BP2, GTSF1L, C11orf16, TRAV10,
GPR146, MTMR1, C4orf54, PCBP2, LOC100507513, RPRML, JCHAIN, LOC100505624, LOC374443, POLR2A, MZB1, HEY2, ASB12, CD19, ZNF527, LLPH, LOC100130458, ATF7, PHKA1-AS1, LOC100505686, AKT2, CD79B, AP3B1, LOC100130275, PPP2R3B,
ADAM32, BMP7, UMODL1, TNFRSF17, AFF3, GRAP, RNF41, LOC285889, PITPNM2, CD79A, CBX2, ZNF678, HRK, CELA3B, DHX9, FBXW4P1, VPREB1, ARHGAP33, MYLK3, CDHR3, SASH3, ADGRG7, LOC100652917, SFRP5, PAN2,
LOC732275, LOC100507616, SH2D3C, IGLV3-10, CNR1, DYRK1B, ZNF417, GH1, KLRF1, DDX54, PRL, RAG2, CSMD1, PYM1, LOC100506907, KLHL14, BTK, TAS1R1, IGLV2-14, NRF1, BAHCC1, CLEC2D, LOC441179, HLA-DOA, GRK1,
PRDM15, BACH2, RCSD1, IGKV4-1, IGKC, DNASE1L3, CCDC191, ZNF740, AFM, SMARCD1, H2BC14, P2RY10, RBM20, ZBTB33, PDE6G, LDHC, LOC100505784, ZNF385B, VPREB3, MCRS1, TSHR, VSX1, KCNA3, GPR18, CPSF6,
IRAG2, HYDIN, LOC340544, PLD4, SH3GL1P2, SPRING1, SLC9C2, LOC283888, DISP3, ZBTB48, ACSF3, TAPT1, PHF8, TIMELESS, CRYBA4, LOC100505960, PRDM5, CAND1, TREX2, KIF2B, NIBAN3, ESPL1, KIR2DL1, SCN10A, LDB3,
NCKAP1L, IGLV3-25, WDR88, IGLV3-1, LINC02909, OR10A4, CD72, RAG1, GCSAM, HAUS5, KICS2, H3C7, CECR2, LOC100288432, DAPL1, MRO
